microRNA set: GO0052847 inositol 1 5 bisdiphosphate 2 3 4 6 tetrakisphosphate 5 diphosphatase activity
Species: Homo sapiens
Database: miEAA, miRWalk GO mature

microRNAs (5):
hsa-let-7a-5p hsa-let-7f-5p hsa-miR-16-5p hsa-miR-30c-5p hsa-miR-766-3p
